Gene list: JOSD2
Species: Homo sapiens
Database: Enrichr library BioPlex 2017
Set type: proteins that physically interact with the named protein or belong to its complex
Resource: http://bioplex.hms.harvard.edu/

Genes (11):
- AHCYL1 (adenosylhomocysteinase like 1)
- AHCYL2 (adenosylhomocysteinase like 2)
- COMMD3 (COMM domain containing 3)
- DUSP28 (dual specificity phosphatase 28)
- HBB (hemoglobin subunit beta)
- LRTOMT (leucine rich transmembrane and O-methyltransferase domain containing)
- MCEMP1 (mast cell expressed membrane protein 1)
- NDUFA8 (NADH:ubiquinone oxidoreductase subunit A8)
- SPRR3 (small proline rich protein 3)
- TRAPPC2 (trafficking protein particle complex subunit 2)
- TYSND1 (trypsin like peroxisomal matrix peptidase 1)
